PD231574
Homo sapiens, Probes & Drugs

Targets (5):
- NPC1 (NPC intracellular cholesterol transporter 1): biochemical pActivity 5.3
- RAB9A (RAB9A, member RAS oncogene family): biochemical pActivity 5.45
- LMNA (lamin A/C): biochemical pActivity 6.55
- TP53 (tumor protein p53): biochemical pActivity 5.4
- PTPN11 (protein tyrosine phosphatase non-receptor type 11): biochemical pActivity 5.55
